AAMDC (Homo sapiens): relations recorded in curated interaction databases

AAMDC interacts with ACY3 (IntAct/BioGRID) [PMID 25416956]; APP (IntAct/BioGRID) [PMID 21832049, 32814053]; ARHGAP35 (BioGRID) [PMID 32203420]; ATXN2L (BioGRID) [PMID 24981860]; ATXN3 (IntAct) [PMID 32814053]; BAG3 (BioGRID) [PMID 23824909]; BCAR1 (BioGRID) [PMID 33001583]; CDK9 (BioGRID) [PMID 24981860]; DDX6 (BioGRID) [PMID 24981860]; DNM2 (IntAct) [PMID 32814053]; EGFR (BioGRID) [PMID 24797263]; GDAP1 (IntAct) [PMID 32814053]; GMIP (BioGRID) [PMID 32203420]; GORASP2 (IntAct/BioGRID) [PMID 25416956]; HEXIM1 (IntAct/BioGRID) [PMID 24981860]; HNF4A (BIND) [PMID 14988562]; HSPA1A (BioGRID) [PMID 32687490]; HSPA1B (BioGRID) [PMID 32687490]; HSPA7 (BioGRID) [PMID 32687490]; HSPA8 (BioGRID) [PMID 32687490]; HTT (IntAct) [PMID 32814053]; LSM12 (BioGRID) [PMID 24981860]; METTL17 (BioGRID) [PMID 24981860]; NDC80 (IntAct/BioGRID) [PMID 24981860]; NUF2 (BioGRID) [PMID 24981860].
AAMDC interacts with OCRL (IntAct/BioGRID) [PMID 32203420]; PIH1D1 (BioGRID) [PMID 28515276]; PLEKHG4 (BioGRID) [PMID 32203420]; PPP1R10 (BioGRID) [PMID 24981860]; SPC24 (BioGRID) [PMID 24981860]; SPC25 (BioGRID) [PMID 24981860]; TRIM54 (IntAct/BioGRID) [PMID 31391242]; VAV3 (BioGRID) [PMID 32203420]; VPS9D1 (IntAct/BioGRID) [PMID 32296183]; WDR82 (BioGRID) [PMID 24981860]; YY1 (BioGRID) [PMID 24981860].